# tRNA queuosine(34) biosynthetic process from salvaged queuine

Organism: Macaca mulatta
Source: Gene Ontology annotations
Aspect: biological process
Evidence codes: IEA electronic annotation

The chemical reactions and pathways resulting in the formation of tRNA queuosine(34) by salvaging available queuine.

Genes annotated directly (1):
- SLC35F2 (solute carrier family 35 member F2): involved in, IEA

Identifier: GO:0160255
Parent terms: is a tRNA queuosine(34) biosynthetic process
